Hepatitis C virus subtype 1b p7 protein
Homo sapiens, Enrichr library Virus-Host PPI P-HIPSTer 2020

Set type: human proteins that interact, or are predicted to interact, with a virus or viral protein
Resource: http://phipster.org/

Genes (20):
- BAG3 (BAG cochaperone 3)
- STAT3 (signal transducer and activator of transcription 3)
- YWHAQ (tyrosine 3-monooxygenase/tryptophan 5-monooxygenase activation protein theta)
- TRIM28 (tripartite motif containing 28)
- VARS1 (valyl-tRNA synthetase 1)
- ESR1 (estrogen receptor 1)
- CUL3 (cullin 3)
- HSPA4 (heat shock protein family A (Hsp70) member 4)
- SRC (SRC proto-oncogene, non-receptor tyrosine kinase)
- CTNNB1 (catenin beta 1)
- GRB2 (growth factor receptor bound protein 2)
- HSPA8 (heat shock protein family A (Hsp70) member 8)
- MDM2 (MDM2 proto-oncogene)
- YWHAZ (tyrosine 3-monooxygenase/tryptophan 5-monooxygenase activation protein zeta)
- EZR (ezrin)
- YWHAE (tyrosine 3-monooxygenase/tryptophan 5-monooxygenase activation protein epsilon)
- MSN (moesin)
- EP300 (EP300 lysine acetyltransferase)
- APP (amyloid beta precursor protein)
- STAT1 (signal transducer and activator of transcription 1)
